Organism: Homo sapiens
Source: GenCC gene-disease validity submissions

Genes (1):
- KCNJ11 (potassium inwardly rectifying channel subfamily J member 11): strong (autosomal dominant, Genomics England PanelApp); strong (autosomal dominant, PanelApp Australia) PMID:11395395 PMID:18250167

Disease: diabetes mellitus, permanent neonatal 2
Identifier: MONDO:0030087
